microRNA set: endometrial cancer
Species: Mus musculus
Database: miEAA, MNDR mature

microRNAs (2):
mmu-miR-199a-3p mmu-miR-101a-3p
